# adenylate cyclase-inhibiting serotonin receptor signaling pathway

Organism: Drosophila melanogaster
Source: Gene Ontology annotations
Aspect: biological process
Evidence codes: IBA biological aspect of ancestor; IDA direct assay; IEA electronic annotation; TAS traceable author statement

An adenylate cyclase-inhibiting G protein-coupled receptor signaling pathway initiated by serotonin binding to its receptor, and ending with the regulation of a downstream cellular process.

Genes annotated directly (2):
- 5-HT1A (5-hydroxytryptamine (serotonin) receptor 1A): involved in, TAS PMID:11282322; IDA PMID:1310937; IBA; IEA
- 5-HT1B (5-hydroxytryptamine (serotonin) receptor 1B): involved in, TAS PMID:11282322; IDA PMID:1310937; IBA; IEA

Identifier: GO:0007198
Synonyms: serotonin receptor, adenylate cyclase inhibiting pathway
Parent terms: is a adenylate cyclase-inhibiting G protein-coupled receptor signaling pathway; is a G protein-coupled serotonin receptor signaling pathway
